# nalmefene

Organism: Homo sapiens
Source: DSigDB
Evidence: approved drug, PubChem bioassay activity

Targets (4):
- ESR1 (estrogen receptor 1): Potency 29.8493 uM
- OPRK1 (opioid receptor kappa 1): Ki 0.00012 uM; Ki 0.00103 uM; IC50 0.5 uM; IC50 0.779 uM
- OPRM1 (opioid receptor mu 1): Kd 0.000295 uM; Ki 0.00044 uM; Ki 0.00091 uM
- OPRD1 (opioid receptor delta 1): Kd 0.000912 uM; Ki 0.0093 uM; Ki 0.01326 uM
